Transcription factor: Esrra (estrogen related receptor, alpha)
Species: Mus musculus
Database: UniBind robust binding sites
Method: ChIP-seq peaks with a well-placed motif match, within 1000 bases of a transcription start site; from most of the collection's experiments

Genes with a site, most supported first (2177):
Kansl3, Map2, Dner, Mir5126, Steap3, Cabcoco1, Dip2a, Rab21, ENSMUSG00000112301, Atp5f1b, ENSMUSG00000111947, Cs, Ogdh, Galnt10, Zfp672, ENSMUSG00000087347, Cox10, ENSMUSG00000087497, Msi2, C030037D09Rik, Cox11, Stxbp4, Rsad1, Slc25a39, Cyth1,
Pfn4, Fam228b, Hectd1, 3300002A11Rik, Gmnn, Exoc3, Sdha, Ccdc127, Gm48287, Vcl, Mapk8, Ndrg2, Dmtn, Vwa8, Cyc1, Cyp2d22, Ndufb4, Atp5pf, Hemk2, Mpc1, Akap8, D17H6S53E, Gm20522, 2310061I04Rik, Gm16279,
Safb, Foxn2, Kctd1, Atp5f1a, Haus1, Esrra, Fkbp2, Fxn, Pgam1, Pdcd11, Atp5mk, Atp5f1c, Kin, Ubac1, Gm32316, Mtx2, Mtch2, Kbtbd4, Ndufs3, Oip5os1, Gpcpd1, Cbfa2t2, Rab5if, B4galt5, Gmps,
Smg5, Tomm5, Hdhd3, Mast2, St3gal3, Zfp691, Micos10, Eno1, Fam193a, Atp5me, ENSMUSG00000118523, Rab35, 1110006O24Rik, Nipsnap2, Eif4h, Gna12, Tmem106b, Fmc1, Bola3, Pex5, Ldhb, Gm15720, Ndufa3, Rdh13, Ppp5c,
Polg, ENSMUSG00000108599, Abhd17c, Gde1, Sh2b1, Aldoa, Tlcd3b, Glrx3, Cend1, Ccl25, Elavl1, Mpv17l2, Atp5mg, ENSMUSG00000111082, Sdhd, Timm8b, Fdx1, Islr2, Rbpms2, ENSMUSG00000102097, Uqcrc1, Cdk16, Slc25a5, Trmt2b, Lypla1,
Gm37988, Gm38120, ENSMUSG00000102766, Ptpn18, Unc50, Coa5, Gm18303, Stradb, Mpp4, Cxcr1, Lgr6, Rnasel, C230024C17Rik, Slc19a2, Gm32569, Tomm40l, Rsph4a, ENSMUSG00000111171, Nus1, Tbc1d32, ENSMUSG00000112058, Gm19989, Chpt1, Gns, Gm26347,
ENSMUSG00000088250, Sec14l4, Lif, Zmat5, Uqcr10, Rasl10a, ENSMUSG00000077621, Gm12246, Pld6, Tmem11, Map2k3, Map2k3os, Rps13-ps5, Mllt6, Rara, Dhx58, Dcakd, Wnt9b, Gm11661, LOC115487808, Gna13, Gm11696, Metrnl, Gm48512, Dnajc27,
ENSMUSG00000113669, Pnpla8, Gm47096, Dtd2, Psma6, Entpd5, Gm6566, Ahsa1, Vipas39, ENSMUSG00000106561, Gm47042, Ifi27, Ankrd9, Gtpbp4, ENSMUSG00000104750, Mrs2, Uqcrfs1, Rnf182, Fam120a, Isca1, ENSMUSG00000089875, Gm48568, ENSMUSG00000114372, ENSMUSG00000113379, Ptcd2,
Mrps27, ENSMUSG00000064455, Gm16416, ENSMUSG00000086201, Ndufs4, Thrb, Nr1d2, ENSMUSG00000114937, Vdac2, ENSMUSG00000114553, Ccser2, Gm49123, Defb42, Gm48449, Ephx2, Fhip2b, Mir6390, Clybl, Ghr, Amacr, ENSMUSG00000115161, ENSMUSG00000115070, ENSMUSG00000061490, Plec, Commd5,
Ndufa6, Samm50, Gm49173, Pfkm, H1f7, Atf1, Trap1, Snx29, St6gal1, Gm31583, Cpn2, Ncbp2, Ncbp2as2, Fam162a, Mix23, Rabl3, Gtf2e1, Cox17, ENSMUSG00000095464, Abhd10, ENSMUSG00000102101, Nit2, Brwd1, ENSMUSG00000117289, B230307C23Rik,
ENSMUSG00000097874, ENSMUSG00000116941, Gm49926, Sod2, Lix1, Pdpk1, Pigq, Luc7l, Gm50007, Nudt3, Kctd20, BC004004, Arrdc5, Alkbh7, Ndufv2, ENSMUSG00000088453, Lrpprc, Ppm1b, Gm7523, Impa2, Afg3l2, Ndufs8, Dpp3, Taf6l, Zfand5,
Ak3, ENSMUSG00000100075, Pank1, Add3, Gm16299, Eif3a, Gm37520, Rbm17, Nacc2, Crat, Ptpa, Fubp3, Swi5, St6galnac4, Rbms1, Fastkd1, Atp5mc3, Ccdc141, Prdm11, Fbxo3, 4931422A03Rik, BB218582, Emc4, Zfp106, Map1a,
Trpm7, Idh3b, Dnaaf9, Ninl, Gm14247, Ralgapb, Osbpl2, Pag1, Mynn, Gm37037, Nmd3, Rorc, Gm38411, Cdc42se1, Mllt11, Ctsk, BC028528, Chd1l, Gm43075, Gm43157, Gm25501, Cisd2, ENSMUSG00000065906, Ca8, Tmeff1,
Gm12511, Dnajc25, ENSMUSG00000092345, Tmem268, ENSMUSG00000110373, Gm11409, Prkaa2, Acot11, 9630013D21Rik, Cmpk1, Gm24045, Nfyc, Pabpc4, Gm12926, Mycbp, ENSMUSG00000054304, ENSMUSG00000073753, Capzb, ENSMUSG00000087646, Dnajc11, Ccnl2, Cd36, Gm29254, Abcb8, Galntl5,
Mapre3, Depdc5, Grpel1, 2210406O10Rik, D5Ertd579e, Kcnip4, Rfc1, Gm43323, Gm42737, Gm43368, Grk3, Sart3, Iscu, Acads, Gm9754, Gm43361, Tmem120b, Tmem120a, Grifin, Kpna7, Gm43563, Atp5mf, Gm42883, 2210417A02Rik, Coxfa4,
Met, Asb15, ENSMUSG00000082036, Mir96, Mir183, 2210408F21Rik, Akr1b10, AI854703, ENSMUSG00000102373, Herc6, Serbp1, 2310069B03Rik, Nat8f3, Gm44386, Wnt5b, Tpi1, Ndufa9, Gm43910, Etfrf1, Dnai7, ENSMUSG00000085414, Epn1, ENSMUSG00000089636, Gm16175, Bcl3,
Ethe1, Zfp575, Eid2b, Zfp30, Zfp27, Mir7668, Hcst, ENSMUSG00000097509, Ccne1, Grwd1, ENSMUSG00000110020, Sema4b, Gm45222, Gm26862, Pgap2, Gm18255, Zfp629, Gm9358, Or12j5, Or13s1-ps1, Sirt3, Psmd13, Gm45416, Nadsyn1, Dhcr7,
Tpte, Smim19, Slc20a2, ENSMUSG00000109237, ENSMUSG00000109674, Gm45817, Slc25a4, Siah1a, ENSMUSG00000074178, Gm7418, Ciapin1, Coq9, ENSMUSG00000102271, Mlycd, Kcng4, Zfp1006, Gm38217, Tlcd5, Ttc36, Acat1, Prmt2ip, Fbxl22, Vps13c, ENSMUSG00000104273, Gsta1,
Twf2, Manf, ENSMUSG00000090207, Ubp1, Xirp1, Trak1, Sacm1l, Magt1, Mrpl15, Rb1cc1, ENSMUSG00000090031, Sgk3, Kcnb2, Ube2w, Gm38342, Ogfrl1, Smap1, Sdhaf4, ENSMUSG00000102495, Arhgef4, Smim39, Cox5b, Vwa3b, Fhl2, Gm8326,
Cflar, Trak2, ENSMUSG00000103215, Gm16076, Arpc2, Slc4a3, Ap1s3, Mrpl44, Mff, ENSMUSG00000097564, ENSMUSG00000104423, Gm29518, Cab39, Gm37447, Ift54, Gm28086, ENSMUSG00000099669, Serpinb12, ENSMUSG00000101224, Acmsd, Ccnt2, 2900009J06Rik, Gm37278, Gm25549, Nuak2,
Mir6903, Adora1, Kdm5b, Syt2, Gm26783, Ptpn7, Ptprv, Timm17a, Phlda3, Rgs2, Ivns1abp, ENSMUSG00000100954, Gm28610, Xpr1, Tor1aip1, Tor1aip2, Ankrd45, Prdx6, Pigc, Gm38304, Fmo2, Atp1b1, Mpc2, Dcaf6, Mpz,
Sdhc, Nr1i3, Ndufs2, Klhdc9, Rgs7, Fh1, 4930527J03Rik, Cox20, ENSMUSG00000086350, Psen2, Gm31728, Lin9, Cnih4, Trp53bp2, ENSMUSG00000073482, Spata17, Gpatch2, Gm37929, Tatdn3, Nsl1, Nenf, Lpgat1, Rcor3, Gm10516, Gm37055,
G0s2, Mtrf1l, Gm48728, Samd5, Cited2, Slc2a12, Vnn1, Med23, ENSMUSG00000089048, Epb41l2, Cenpw, Hint3, Rev3l, Traf3ip2os1, Slc16a10, Cdk19, ENSMUSG00000038491, Fig4, Ak9, Afg1l, Snx3, Gm47857, Mtres1, ENSMUSG00000111377, 1700027J07Rik,
Qrsl1, Rtn4ip1, Mir1929, Ddit4, Aifm2, Gm49454, Gm48021, Cisd1, Gstt2, Mif, Chchd10, Zfp280b, Gm35721, Pofut2, Gm10941, Pdxk, Hacl2, Bsg, Gm25794, Hcn2, Ptbp1, E130317F20Rik, Wdr18, Cnn2, Sbno2,
Cbarp, Atp5f1d, Midn, Dazap1, Mir6911, Rps15, Adamtsl5, Uqcr11, Abhd17a, Gm29093, Dot1l, Diras1, Gm16099, Sgta, Tle5, BC025920, Ric8b, Fbxo7, ENSMUSG00000097692, 1810014B01Rik, ENSMUSG00000054027, Actr6, Bltp3b, Gm47591, Slc25a3,
Nr2c1, Ndufa12, Mrpl42, Gm8613, Atp2b1, Phlda1, Gm30262, Gm19005, Taf7l2, Lemd3, Kics2, Ppm1h, Mir8104, Gm47972, Naca, Snord59a, Baz2a, Dnajc14, Tmem198b, Limk2, Inpp5j, Mtfp1, Gm11960, Nefh, Gas2l1,
Gm11962, Ccdc117, Ppia, Nacad, Tbrg4, Fignl1, Spred2, Aftph, Lgalsl, Ugp2, Gm12043, Wdpcp, Mdh1, ENSMUSG00000088010, Bcl11a, Mtif2, Gm8098, Acyp2, Fgf18, Nudcd2, Hmmr, Clk4, Msantd5l, N4bp3, D930048N14Rik,
Vdac1, Sowaha, ENSMUSG00000054450, Slc22a5, ENSMUSG00000088231, Lyrm7, ENSMUSG00000082180, G3bp1, ENSMUSG00000086020, Gm12247, ENSMUSG00000072898, Arf1, Nt5m, Rai1, Mir6922, Shmt1, Dhrs7b, Akap10, Specc1, Zswim7, Ttc19, Gas7, Ccdc42, Vamp2, Kdm6bos,
Fxr2, Pld2, ENSMUSG00000072768, Mink1, Slc25a11, Rnf167, Zfp3, Rabep1, Pimreg, Tax1bp3, Emc6, Cluh, Tsr1, Sgsm2, Mir132, Mir212, Dph1, Rtn4rl1, Rpa1, Smyd4, Rilp, Crk, Myo18a, Unc119, Atad5,
Rasl10b, Dhrs11, 4930502E09Rik, Ggnbp2, Gdpd1, Gm11479, Dynll2, Scpep1, Dlx3, Atp5mc1, ENSMUSG00000078706, Cbx1, Srcin1, ENSMUSG00000085586, ENSMUSG00000093004, Zpbp2, Thra, Msl1, Rapgefl1, Wipf2, Krt10, Ghdc, Psmc3ip, Dusp3, Mpp3,
Hdac5, Mir8101, Asb16, Ubtf, Nmt1, Nsf, Gm11659, Tlk2, Gm11712, Amz2, 4932435O22Rik, Btbd17, Fads6, Kctd2, Atp5pd, Rnf157, Gm11742, Snhg20, ENSMUSG00000088529, Mir6516, ENSMUSG00000093083, Syngr2, Gm20708, Tha1, Tepsin,
Ndufaf8, Slc25a10, ENSMUSG00000086929, Npb, Pcyt2, Aspscr1, Fasn, Csnk1d, Sectm1b, Ogfod3, Hexd, Narf, Foxk2, Dnmt3a, Ncoa1, Gm31938, Rdh14, Kcns3, Trib2, ENSMUSG00000097580, Lpin1, Kcnf1, Odc1, Gm22748, Gm49326,
Gm48693, ENSMUSG00000114129, Gm49700, Asap2, 2410018L13Rik, Gm48046, Gm47437, Trappc12, Gm32443, Gm48809, 5430401H09Rik, ENSMUSG00000112171, ENSMUSG00000092931, Gm48369, Cfl2, ENSMUSG00000113209, Mettl28, Srp54a, ENSMUSG00000114078, Gm31447, Arid4a, 3110056K07Rik, Timm9, 2700049A03Rik, Daam1,
D830013O20Rik, Syt16, Susd6, Gm47941, Gm22149, ENSMUSG00000104848, Dlst, Jdp2, Gm47863, Gm22004, Cipc, Gm18968, Gpr68, D130020L05Rik, Clmn, Glrx5, ENSMUSG00000113722, Hhipl1, Ckb, Atp5mj, Mir3073a, Mir3073b, Akt1, Crip2, ENSMUSG00000092683,
ENSMUSG00000092737, ENSMUSG00000092748, ENSMUSG00000104594, 2810429I04Rik, Gdi2, Ggps1, Arid4b, Cdk13, Amph, Gm7614, H1f5, Mir1983, H4c6, H1f6, H1f2, Acot13, Tdp2, Aldh5a1, ENSMUSG00000086448, E2f3, ENSMUSG00000087220, Nqo2, Gm40909, Ppp1r3g, Gm29458,
Phactr1, Dtnbp1, Kif13a, ENSMUSG00000097375, Gm37238, Wnk2, Card19, Spin1, Auh, Hrh2, Arl10, Sncb, Lman2, F12, Hnrnpa0, Idnk, Gm48295, Qng1, ENSMUSG00000021557, ENSMUSG00000114526, Naa35, Tut7, ENSMUSG00000114354, Cdc14b, 1810034E14Rik,
ENSMUSG00000110393, Uqcrb, Ramacl, Zfp457, Gm26929, Gm47902, Ndufs6, Mrpl36, Slc12a7, Slc9a3, Glrx, Slf1, 2210408I21Rik, 9330111N05Rik, Gm4211, Mef2c, Tmem161b, A230107N01Rik, Cox7c, Atg10, Ankrd34b, ENSMUSG00000090907, Mtx3, Tmem171, Serf1,
ENSMUSG00000097022, Nln, Sgtb, Cwc27, Srek1ip1, Rgs7bp, AI197445, Elovl7, Mir1904, Gm15286, ENSMUSG00000085204, Gm48876, Mocs2, Itga1, Gm49395, Mrps30, ENSMUSG00000097411, Hmgcs1, Pdhb, Atxn7, Thoc7, Slc4a7, Rarb, Gm48162, Rpl15,
Nkiras1, Sec24c, Chchd1, ENSMUSG00000097577, Ndst2, Camk2g, Gm30108, Kat6b, Comtd1, A430057M04Rik, ENSMUSG00000114352, Ppif, Dennd6a, Tkt, Rft1, Dph3, Oxnad1, Timm23, Parg, Ogdhl, ENSMUSG00000115523, Styx, Gm15601, Ddhd1, Mir5131,
Fbxo34, ENSMUSG00000115312, Zfp219, Tmem253, Oxa1l, Haus4, Mir686, Emc9, Parp4, Cpap, Gm16573, Gm8971, Fgf9, Ctsb, Neil2, Mir124a-1hg, Nefl, Mir6950, Polr3d, Mir320, Phyhip, Rb1, Tpt1, Gm4285, 1700108F19Rik,
Fam216b, Wbp4, Elf1, Tdrd3, Gm49220, Spry2, Mbnl2, Rimoc1, Gm2093, Oxct1, ENSMUSG00000087221, Lifr, ENSMUSG00000107344, Golph3, 1810049J17Rik, Gm48996, Retreg1, Ctnnd2, Marchf6, Cox6c, Zfp706, Gm26766, Gm22353, 2310043O21Rik, Gm33251,
Oxr1, Gm49453, Emc2, Gm10373, Ebag9, Sybu, Mal2, ENSMUSG00000115200, Ndufb9, Tatdn1, Cyrib, Asap1, Kcnq3, Gm27242, ENSMUSG00000093387, Adgrb1, ENSMUSG00000093340, Lynx1, Ly6e, Eef1d, Tigd5, Oplah, Mroh1, Dgat1, Zftraf1,
Lrrc24, Txn2, Kctd17, Tmprss6, Gm49490, Sstr3, Rac2, Micall1, Slc16a8, Kdelr3, Josd1, Tab1, Zc3h7b, Tob2, Gm49476, Aco2, Phf5a, Pmm1, Sult4a1, Prr5, Ppara, Zbed4, Pim3, Sco2, Pdzrn4,
Adcy6, Gm16537, Letmd1, ENSMUSG00000097827, Pou6f1, Slc4a8, Sp1, Atp5mc2, Mir688, Zfp385a, Srl, Glis2, Hmox2, Cdip1, Mgrn1, Atf7ip2, Txndc11, Gm9961, Cpped1, Shisa9, Mpv17l, Dnm1l, Mapk1, Snap29, Pi4ka,
ENSMUSG00000116777, Dgcr2, Gm20518, Tango2, Arvcf, Klhl24, Abcc5, Thpo, Eif4a2, Snord2, Rfc4, ENSMUSG00000116733, BC106179, Masp1, Rtp4, Gm45338, Gm46545, Bdh1, Gm15743, Ubxn7, Tfrc, Itgb5, Kpna1, ENSMUSG00000086324, Popdc2,
Zdhhc23, Tomm70a, 4930453N24Rik, Cadm2, Cxadr, Mrpl39, Gabpa, Rwdd2b, Paxbp1, 4931406G06Rik, Gm49614, Donson, Gm10785, Atp5po, ENSMUSG00000087190, Rcan1, Hlcs, Dyrk1a, Gm31641, Bace2, Mir6964, Zbtb21, Synj2, Rsph3a, Gm1604a,
Agpat4, Map3k4, 4732491K20Rik, ENSMUSG00000085705, Smoc2, Lnpep, 9330136K24Rik, Zfp229, Flywch1, Gm16275, Syngr3, Rpl3l, Hagh, Fahd1, Tekt4, Ciao3, Metrn, Gm50367, Stub1, Rhot2, Mcrip2, Rgs11, Arhgdig, Ggnbp1, Lemd2,
Gm49741, Rps10, Pacsin1, Ilrun, Gm49803, Fkbp5, ENSMUSG00000066170, ENSMUSG00000097714, Srsf3, Gm16196, ENSMUSG00000117007, ENSMUSG00000094785, Hsf2bp, Rrp1b, ENSMUSG00000097305, Cyp4f17, Tsbp1, ENSMUSG00000082103, Rnf5, Ddx39b, Mdc1, Ppp1r18, H2-M5, Enpp4, Spats1,
Tmem151b, Hsp90ab1, Vegfa, Ubr2, Tfeb, Trem2, Mpnd, Ndufa11, Vmac, Gtf2f1, ENSMUSG00000109739, Crb3, Slc25a23, Gm36201, Epb41l3, Spast, Slc30a6, ENSMUSG00000117518, Arhgef33, Gm10190, Sos1, Slc8a1, Cox7a2l, 1110020A21Rik, Epas1,
Socs5, Stpg4, Lhcgr, Nrxn1, Gm1976, Mpp7, Ankrd29, Gm50095, ENSMUSG00000117530, Dsc2, Fhod3, ENSMUSG00000054745, Slc25a46, ENSMUSG00000092124, Wdr33, Iws1, Proc, Gm5969, ENSMUSG00000117730, Pkd2l2, ENSMUSG00000091842, Ube2d2a, 4930471G03Rik, Cystm1, Slc35a4,
Apbb3, Ndufa2, Ik, Rnf14, Kcnn2, Tmed7, Eif1a, Cd63-ps, Gm50457, Cep120, Gm50361, C330018D20Rik, Prrc1, Synpo, Rps14, Ndst1, Spink13, Gm50119, Mppe1, Rnmt, Mims1, Tcf4, Gm50126, Smad4, Acaa2,
ENSMUSG00000088689, Gm23119, St8sia5, ENSMUSG00000073532, A330094K24Rik, Setbp1, Cpt1a, Ndufv1, Coro1b, Pcx, Rce1, Mir6986, Slc29a2, LOC132660285, Tmem151a, Eif1ad, Banf1, 4930481A15Rik, Malat1, Map4k2, Vegfb, Nudt22, Trpt1, Otub1, Cox8a,
Naa40, Plaat5, Slc3a2, Uqcc3, Ddb1, Tkfc, Or10v1, Patl1, Apba1, Tjp2, Pcgf5, Gm47735, Cpeb3, Exoc6, Fra10ac1, Tctn3, Entpd1, Pi4k2a, Got1, Slc25a28, BC037704, Slf2, Lzts2, Calhm2, Dusp5,
Gm50394, Zdhhc6, Vti1a, Tcf7l2, Ablim1, Shtn1, Dennd10, Sfxn4, Prdx3, Nmt2, Phyh, Gm13292, Il15ra, Ankrd16, Otud1, Pdss1, ENSMUSG00000069136, Nsmf, ENSMUSG00000092845, Grin1, Phpt1, Fcna, Card9, Dipk1b, Snora17,
Snhg7os, Dync2i2, Set, Endog, Kyat1, Uck1, Ptges2, Ak1, Slc2a8, Garnl3, Zbtb43, Hspa5, Morn5, Ndufa8, Nr6a1, Gm13546, Baz2b, ENSMUSG00000086603, Gca, Cobll1, ENSMUSG00000086881, Csrnp3, Slc25a12, Chrna1, Nfe2l2,
E030042O20Rik, Med19, Tmx2, Gm28635, Zdhhc5, Ptpmt1, ENSMUSG00000091037, Rapsn, ENSMUSG00000075036, ENSMUSG00000087018, Cd82, Api5, Gm13866, Apip, Pdhx, Gm13878, Lmo2, Gm13870, Fibin, Slc12a6, ENSMUSG00000096764, Gm13940, Scg5, Rasgrp1, Gm28183,
Disp2, Serf2, Fbn1, ENSMUSG00000053615, Usp8, Ciao1, Tmem127, Stard7, ENSMUSG00000103957, ENSMUSG00000103532, ENSMUSG00000087528, Il1bos, Ddrgk1, Cenpb, Ap5s1, Rassf2, Shld1, Chgb, Plcb4, Mkks, Slx4ip, Gm56450, Ism1, ENSMUSG00000085071, Kif16b,
Gm26165, Gm11688, Zfp133-ps, Naa20, Srxn1, Tbc1d20, Rbck1, Nrsn2, Sox12, Id1, Kif3b, Nol4l, Trp53inp2, Ggt7, Gm17581, Rbm39, Ndrg3, Dsn1, Ppp1r16b, Dhx35, Gm14221, Ywhab, Sys1, Dbndd2, Snx21,
Ctsa, Neurl2, Gm28163, Prex1, Trp53rkb, Arfgef2, Slc9a8, Kcng1, Mims2, Phactr3, Mtg2, Slco4a1, Ogfr, Bhlhe23, Mir124a-3, Ythdf1, Eef1a2, Pex2, Fabp12, Ca2, Ythdf3, Mir124-2hg, Armc1, Tnfsf10, Eif5a2,
1700112D23Rik, Mfn1, Ndufb5, Mrpl47, Pex5l, Gm43140, Trpc3, Intu, D3Ertd751e, Sclt1, Gm38357, Ndufc1, Gm20750, Selenot, Siah2, 4930593A02Rik, Lekr1, ENSMUSG00000103620, Gfm1, Pdcd10, 4921511C10Rik, Etfdh, 4930579G24Rik, Gm43348, Glt28d2,
Gm37240, ENSMUSG00000106508, Etv3, Bcan, Pmf1, Mir7011, Efna4, ENSMUSG00000097004, Gm55835, Crtc2, Rprd2, Mrps21, C920021L13Rik, Ciart, Bola1, H2ac21, Gm15444, ENSMUSG00000087610, Pde4dip, Ptgfrn, Gm43387, Slc16a1, Wdr77, Atp5pb, Gm42890,
Kcna2, Kcnc4, Slc6a17, ENSMUSG00000106426, Atxn7l2, Gm43097, Col11a1, Vcam1, Agl, A730020M07Rik, ENSMUSG00000057359, Mir760, ENSMUSG00000105057, Gm42514, Gm43354, Tifa, Cyp2u1, ENSMUSG00000097761, Ppa2, Gm43254, Gm30484, Nfkb1, Lamtor3, Gm43689, Rap1gds1,
Stpg2, Lmo4, Prkacb, Gipc2, Miga1, Rabggtb, ENSMUSG00000065463, Gm24494, Acadm, Cryz, Tyw3, Rps20, Nsmaf, Gm23860, Ndufaf6, Gm11839, Cpne3, Ttpa, Tstd3, Ndufaf4, Manea, Pm20d2, Smim8, Ndufb6, Aptx,
Nfx1, Rpp25l, Galt, Phf24, Tesk1, Hint2, Frmpd1, Shb, Gm12452, Pgap4, Txn1, Ecpas, Inip, Orm1, ENSMUSG00000065913, ENSMUSG00000083943, Nfib, Cer1, Ttc39b, Cntln, Gm12417, Gm13284, Dmrta1, Pgm1, Cachd1,
Ttc22, Podn, Zyg11a, Coa7, Ttc39a, Ttc39aos1, Faf1, Faah, Gpbp1l1, Rps8, Gm26330, Snord55, Tmem53, Armh1, Slc6a9, Ybx1, Gm37817, Ppcs, Zmynd12, Foxj3, Frg2f1, Guca2a, Smap2, Oxct2a, Akirin1,
Epha10, Sfpq, Trim62, Ak2, Marcksl1, E330017L17Rik, Tinagl1, Fabp3, ENSMUSG00000073752, Mecr, Srsf4, Oprd1, Smpdl3b, Gpr3, Pafah2, Gale, C1qa, Rap1gap, Mul1, Tmco4, Klhdc7a, Mir2139, Sdhb, ENSMUSG00000103366, Arhgef19,
ENSMUSG00000048406, Slc25a34, Plekhm2, Fhad1os1, Vps13d, Smarca5-ps, Zfp268, Mfn2, Fbxo44, Ubiad1, Gm23303, Lzic, Nmnat1, Gm13071, Tmem201, Spsb1, Park7, Nol9, Espn, Hes2, Acot7, Chd5, Lrrc47, ENSMUSG00000086810, Slc35e2,
Fndc10, Perm1, Cdk6, Dmtf1, Hgf, Rsbn1l, A630072M18Rik, ENSMUSG00000098903, Fastk, Drc11l, ENSMUSG00000089475, 1700096K18Rik, Cnpy1, Gm9924, Ppp1cb, Prr14l, Maea, Tmem129, Tacc3, Rnf4, Dok7, Ppp2r2c, ENSMUSG00000106813, Cpeb2, Lap3,
Sod3, Smim20, Bend4, ENSMUSG00000097840, ENSMUSG00000106832, Guf1, ENSMUSG00000107291, Atp10d, Slain2, ENSMUSG00000052154, Gm42733, ENSMUSG00000107272, Aasdh, Srp72, Grsf1, Mob1b, Cdkl2, Mir6415, Scarb2, Shroom3, Anxa3, ENSMUSG00000089809, ENSMUSG00000087611, ENSMUSG00000097877, Zfp326,
Barhl2, Gm26872, Zfp644, Gm28039, Cplx1, Fgfrl1, Pus1, Cryba4, Ssh1, Gm13832, ENSMUSG00000086945, Wsb2, Gm43274, Atp2a2, Mir8115, Orai1, ENSMUSG00000106555, Zcchc8, Mir7032, Pitpnm2, Kmt5a, Rilpl1, Gm43034, Ccdc92, Zfp664,
Scarb1, Gm10382, Bri3bp, Gtf2ird1, Gm42882, Abhd11, Gm43372, Styxl1, Mdh2, Ywhag, Vgf, Lamtor4, ENSMUSG00000104668, Mir339, Fbxl18, Zfp655, Rpl21, Ubl3, Uspl1, Mm2pr, Tex26, Gm42556, Gm26814, Pdk4, Rnps1-ps,
Lsm8, ENSMUSG00000106874, Ndufa5, Arf5, Impdh1, Calu, Chchd3, Akr1b1, Clec2l, Kdm7a, Gm49041, Ndufb2, Gm16272, Mrps33, Gstk1, Zfp398, Zfp777, Gm7932, Cbx3, Gm16499, Pyurf, Gng12, ENSMUSG00000053442, Immt, Gm44771,
Polr1a, Ptcd3, Mat2a, ENSMUSG00000107610, Kcmf1, Suclg1, 1700009C05Rik, Gm44202, Cct7, Pradc1, Add2, Tmem43, Chchd4, Ccdc174, Gm44712, Slc25a26, AY512915, Eogt, Gm44065, Mitf, ENSMUSG00000088699, Emc3, Fancd2, Atp2b2, Cxcl12,
Hnrnpf, ENSMUSG00000042087, Rasgef1a, Dcp1b, ENSMUSG00000078042, Gm43934, Gm50463, Gm45234, Gapdh, Mrpl51, Ncapd2, Gm24175, Gm44259, 9330179D12Rik, Gm44067, Gm44182, Mansc1, Fam234b, ENSMUSG00000086863, Lmntd1, Tuba3b, Rassf8, ENSMUSG00000085658, Sspn, Tm7sf3,
Mrps35, Sinhcaf, Tsen34, Ttyh1, 9430041J12Rik, Brsk1, Gm24537, Zfp784, Rasl2-9, Zfp787, Gm45841, Gm36371, Zfp954, Zfp606, Slc27a5, Tmem160, Nova2, Tomm40, Lncob1, Zfp93, Cadm4, Zfp428, Irgq, Gm53033, Atp1a3,
Pou2f2, Pld3, 2310022A10Rik, Zfp36, Gm44710, Fbxo17, Hnrnpl, Zfp146, Gm5113, Nfkbid, Scn1b, Gpi1, Zfp175, Atf5, ENSMUSG00000074141, Nup62, 0610005C13Rik, Kcnj11, Nipa2, ENSMUSG00000087178, Gm39027, ENSMUSG00000109532, 6030442E23Rik, Chaserr, Fam174b,
ENSMUSG00000091890, AU020206, Gm45059, Gm44950, Zfp710, Platr32, Pde8a, Btbd1, Stard5, Gm16638, Fzd4, Prss23, Me3, ENSMUSG00000092071, Tmem126b, Ndufc2, Atg16l2, Stim1, Or51r1, ENSMUSG00000082154, Smpd1, Akip1, Ipo7, Zfp143, ENSMUSG00000073867,
Swap70, Ampd3, B430319F04Rik, Bmal1, Smg1, 4930583K01Rik, Coq7, Knop1, Iqck, Gm44763, Uqcrc2, Gm45112, ENSMUSG00000053081, Usp31, Scnn1b, Ndufab1, Gm44876, Gm57854, Zfp768, Zfp764, ENSMUSG00000108402, Plekha1, ENSMUSG00000086108, Htra1, Cuzd1,
Edrf1, Caly, Fuom, Or12j4, Or13a28, Ptdss2, Cdhr5, Ins2, ENSMUSG00000101360, Cdkn1c, Gm44732, Slc67a1, Nap1l4, Osbpl5, Pex11g, Ing1, Gas6, Cdc16, Coprs, Cln8, Mcph1, Vdac3, Fgfr1, Letm2, ENSMUSG00000043794,
Zfp703, ENSMUSG00000109953, Gm45652, Rnf122, ENSMUSG00000109750, Trmt9b, Dlc1, Slc7a2, ENSMUSG00000084954, Ufsp2, Gm25830, Palld, Sgo2b, Gm22018, ENSMUSG00000087408, Kxd1, Jund, ENSMUSG00000080058, Rab3a, Nr2f6, Ano8, Slc27a1, Pgls, Zfp617, Calr3,
Med26, Tmem38a, Smim7, F2rl3, Rasd2, Gm45823, Il27ra, Gm37352, Gadd45gip1, Prdx2, Rnaseh2a, Thsd8, ENSMUSG00000118643, Trir, Dnaja2, N4bp1, ENSMUSG00000098434, Adcy7, Gm45336, Gnao1, Amfr, Herpud1, Gm15890, Nlrc5, Ndrg4,
Got2, Ciao2b, Pdpr, Znrf1, Wwox, ENSMUSG00000085688, Slc38a8, Zdhhc7, A130014A01Rik, Cox4i1, Emc8, Gm27021, Zfpm1, Spg7, Sult5a1, Afg3l1, Gm45866, Gm45865, Ccsap, Trim67, Dync2h1, ENSMUSG00000111405, Atg4d, Cdkn2d, Kank2,
Mir7083, Ecsit, 1810064F22Rik, Gm18820, Srpra, Foxred1, ENSMUSG00000111059, Tmem218, Hspa8, Arhgef12, Oaf, Nlrx1, Hinfp, Slc37a4, Tmem25, Gm48702, Kmt2a, ENSMUSG00000110773, Scn4b, Sik3, Apoa4, Ncam1, Pts, Gm47077, Dixdc1,
2010007H06Rik, Pou2af3, Idh3a, Acsbg1, Etfa, Scamp5, Cox5a, Arih1, Pkm, 2300009A05Rik, Gm16759, Rab11a, Parp16, Ice2, Bnip2, Gm47233, Polr2m, Gm37150, ENSMUSG00000095631, Myo5a, Gnb5, ENSMUSG00000111348, ENSMUSG00000065037, C920006O11Rik, Cox7a2,
Hmgn3, Gm29054, Gm37307, Sh3bgrl2, Gm2109, ENSMUSG00000087731, ENSMUSG00000103710, Snx14, Dipk2a, U2surp, Gm28424, ENSMUSG00000056418, Nmnat3, Cep70, Gm28267, Gm28979, Aste1, Nek11, Wdr82, Ppm1m, Dusp7, Tex264, Usp19, Nckipsd, Map4,
Als2cl, Tmie, Arpp21, 2900079G21Rik, Stt3b, Azi2, Xylb, Slc25a38, Rpsa, Gm26448, Gm24044, Myrip, Ss18l2, Zbtb47, ENSMUSG00000097820, Higd1a, ENSMUSG00000111079, Snrk, Gm47122, Abhd5, Mid1ip1, Mpc1l, Efhc2, Mir5617, Uxt,
A230072C01Rik, Gm14549, Pabir2, Mmgt1, Fhl1, Cetn2, Nsdhl, F8, Fundc2, Tbl1x, Gk, Fam90a1b, Apoo, Snx12, Gm14860, Gm14893, Cox7b, Pgk1, Fam199x, Iqsec2, Kdm5c, Sms, Pdha1, ENSMUSG00000087505, Rs1,
Cdkl5, Txlng
